Organism: Mus musculus
Source: miEAA, miRTarBase mature

microRNAs (1):
mmu-miR-181b-5p

microRNA set: Slc35d3
